Organism: Caenorhabditis elegans
Source: Gene Ontology annotations
Aspect: biological process
Further genes annotated only to more specific terms: 357
Evidence codes: IDA direct assay; IEA electronic annotation; IMP mutant phenotype

Genes annotated directly (3):
- avr-14 (Ig-like domain-containing protein;Neurotransmitter-gated ion-channel ligand-binding domain-containing protein): involved in, IDA PMID:10716995; IEA
- B0281.5 (BTB domain-containing protein): involved in, IMP PMID:22242008
- gab-1 (Gamma-aminobutyric acid receptor subunit beta): involved in, IDA PMID:12421359; IEA

Genes annotated directly: involved in, IEA (165):
exp-1 lgc-56 lgc-12 lgc-11 glr-6 acr-21 slo-1 lgc-52 lgc-53 kcc-1 lgc-21 lgc-42 lev-1 lgc-30 acr-17 acr-23 sfxn-2 lgc-35 acr-10 lgc-26 lgc-50 tax-2 acr-16 kqt-3 acr-8
glr-7 acc-2 lgc-51 acr-24 che-6 glr-5 ocr-2 lgc-9 acr-14 unc-38 kvs-2 lgc-47 sfxn-1.3 unc-105 glc-1 asic-1 cng-3 kqt-1 lgc-49 trpa-1 glr-3 mod-1 B0303.11 T25F10.4 M03F8.6
pbo-5 sfxn-1.1 acc-3 acr-2 lgc-40 lgc-23 deg-1 sfxn-5 gtl-2 sfxn-1.5 lgc-7 lgc-29 cup-4 lgc-54 kvs-3 acr-3 gon-2 lev-8 egl-19 unc-103 shk-1 lgc-34 lgc-10 kcc-2 acr-19
lgc-32 shl-1 lgc-55 acc-1 avr-15 acr-20 lgc-57 acr-18 egl-2 kcc-3 lgc-19 del-1 lgc-58 acr-15 egl-36 tax-4 ocr-1 unc-77 lgc-6 lgc-36 kvs-4 glc-2 nkcc-1 lgc-45 trp-2
glc-4 lgc-5 lgc-13 cng-2 lgc-25 lgc-44 acc-4 lgc-28 lgc-15 glr-2 mec-10 acr-5 unc-68 deg-3 lgc-17 acr-25 trpl-3 unc-63 sfxn-1.2 lgc-16 shw-3 shw-1 eat-2 kvs-1 lgc-39
acr-7 lgc-27 lgc-37 kqt-2 unc-8 F10E7.9 lgc-22 lgc-31 lgc-46 kvs-5 sfxn-1.4 glr-1 lgc-33 trpl-4 lgc-18 acr-9 des-2 itr-1 lgc-8 lgc-20 lgc-1 mec-4 nmr-2 pbo-6 unc-29
lgc-43 lgc-41 lgc-48 acr-6 unc-2 nca-2 lgc-4 lgc-38 exp-2 ocr-3 acr-11 ocr-4 T04B8.5 lgc-24 lgc-14

GO term: monoatomic ion transport
The directed movement of a monoatomic ion into, out of or within a cell, or between cells, by means of some agent such as a transporter or pore. Monatomic ions (also called simple ions) are ions consisting of exactly one atom.
Identifier: GO:0006811
Parent terms: is a transport
Child terms with annotated genes: monoatomic cation transport (411); monoatomic anion transport (99); monoatomic ion transmembrane transport (508)
